Organism: Homo sapiens
Source: Harmonizome dataset GeneRIF Biological Term Annotations
Set type: biological term
Association: gene-biological term associations from literature-supported statements describing functions of genes
Measurement: association by literature curation

Genes (24):
- B2M (beta-2-microglobulin)
- BCHE (butyrylcholinesterase)
- BDNF (brain derived neurotrophic factor)
- BMP1 (bone morphogenetic protein 1)
- CD46 (CD46 molecule)
- CD55 (CD55 molecule (Cromer blood group))
- CFTR (CF transmembrane conductance regulator)
- CIITA (class II major histocompatibility complex transactivator)
- CSF2 (colony stimulating factor 2)
- HLA-E (major histocompatibility complex, class I, E)
- HMOX1 (heme oxygenase 1)
- HNF1A (HNF1 homeobox A)
- PENK (proenkephalin)
- PTGS2 (prostaglandin-endoperoxide synthase 2)
- SERPINH1 (serpin family H member 1)
- SLC18A2 (solute carrier family 18 member A2)
- SNRPN (small nuclear ribonucleoprotein polypeptide N)
- TCF7L2 (transcription factor 7 like 2)
- TIMP1 (TIMP metallopeptidase inhibitor 1)
- TIMP2 (TIMP metallopeptidase inhibitor 2)
- TIMP3 (TIMP metallopeptidase inhibitor 3)
- TNFRSF1A (TNF receptor superfamily member 1A)
- TNFSF10 (TNF superfamily member 10)
- VEGFA (vascular endothelial growth factor A)

Set: pigs
phosphatidylinositol glycan anchor biosynthesis, class S. This gene encodes a protein that is involved in GPI-anchor biosynthesis. The glycosylphosphatidylinositol (GPI) anchor is a glycolipid found on many blood cells and serves to anchor proteins to the cell surface. This gene encodes an essential component of the multisubunit enzyme, GPI transamidase. GPI transamidase mediates GPI anchoring in the endoplasmic reticulum, by catalyzing the transfer of fully assembled GPI units to proteins. [provided by RefSeq, Jul 2008] (NCBI Entrez Gene Database, 94005)
